Organism: Homo sapiens
Source: Harmonizome dataset Reactome Pathways 2024
Set type: pathway
Association: protein-pathway associations from curated pathways
Measurement: association by literature curation

Genes (9):
GALNT1, ST3GAL1, ST3GAL2, ST3GAL3, ST3GAL4, ST6GAL1, ST6GALNAC2, ST6GALNAC3, ST6GALNAC4

Gene list: Maturation of protein 3a_9694719
Link: https://reactome.org/PathwayBrowser/#/R-HSA-9694719
